# GOBP_REGULATION_OF_INOSITOL_TRISPHOSPHATE_BIOSYNTHETIC_PROCESS

Organism: Homo sapiens
Source: MSigDB 2026.2.Hs, GO biological process

regulation of inositol trisphosphate biosynthetic process

Members (5):
- NTSR1 (neurotensin receptor 1)
- GPER1 (G protein-coupled estrogen receptor 1)
- LHCGR (luteinizing hormone/choriogonadotropin receptor)
- P2RY6 (pyrimidinergic receptor P2Y6)
- P2RY1 (purinergic receptor P2Y1)

Exact source: GO:0032960
